H3K18ac_H1 (part 1 of 2)
Homo sapiens, Harmonizome dataset Roadmap Epigenomics Histone Modification Site Profiles

Set type: histone modification site profile
Association: gene-histone modification site profile associations by modification of histone near gene in cell or tissue
Measurement: histone DNA-binding by ChIP-seq

Genes (5590):
AAAS, AADACL3, AADAT, AAMP, AAR2, AARD, AARS1, AARS2, AARSD1, AASDH, AASDHPPT, ABCA5, ABCB4, ABCB6, ABCC4, ABCC5, ABCD3, ABCE1, ABCF2, ABCG2, ABCG4, ABHD1, ABHD10, ABHD12, ABHD14A,
ABHD14A-ACY1, ABHD17C, ABHD18, ABHD3, ABHD4, ABI1, ABI2, ABI3, ABITRAM, ABL2, ABR, ABRACL, ABT1, ABTB1, ABTB2, ACAA2, ACACA, ACAD11, ACADM, ACADS, ACADSB, ACAP1, ACAT2, ACBD3, ACBD5,
ACCS, ACD, ACE, ACER2, ACER3, ACHE, ACLY, ACO1, ACOT12, ACOT13, ACOT4, ACP2, ACP5, ACP7, ACSF2, ACSL4, ACSM3, ACSM6, ACSS1, ACSS3, ACTN1, ACTN3, ACTR2, ACTR3B, ACTR5,
ACTR8, ACTRT3, ACVR1, ACVR2A, ACVR2B, ACY3, ADAM17, ADAM19, ADAM28, ADAM9, ADAMTS20, ADAMTS3, ADAMTS7, ADAMTS8, ADAMTSL3, ADARB1, ADCK1, ADCK2, ADCK5, ADCY4, ADD1, ADGRA2, ADGRB1, ADGRB2, ADGRG1,
ADGRG6, ADI1, ADIPOR2, ADISSP, ADK, ADM2, ADNP, ADO, ADORA2A-AS1, ADPGK, ADPRS, ADRA1A, ADRB1, ADRB2, ADRB3, ADRM1, ADSL, ADSS1, AEBP1, AFAP1, AFDN-DT, AFF4, AFG1L, AFG2A, AFG3L1P,
AFMID, AGBL2, AGBL3, AGGF1, AGK, AGL, AGO3, AGPAT4, AGPS, AGTPBP1, AHCTF1, AHSA1, AHSA2P, AIDA, AIFM1, AIFM2, AIMP2, AJAP1, AK5, AK7, AKAP13, AKAP5, AKAP7, AKAP8, AKAP9,
AKR7A2, AKT1S1, AKT2, ALAS1, ALCAM, ALDH1B1, ALDH1L1, ALDH2, ALDH4A1, ALDH9A1, ALG11, ALG12, ALG13, ALG14, ALG2, ALG3, ALG6, ALG8, ALKAL1, ALKBH2, ALKBH4, ALKBH5, ALKBH6, ALOX12, ALOX5,
ALPK2, ALS2, ALX3, AMACR, AMBP, AMD1, AMDHD1, AMER1, AMER3, AMIGO2, AMN1, AMOTL2, AMT, AMZ2, AMZ2P1, ANAPC1, ANAPC10, ANAPC13, ANAPC15, ANAPC16, ANAPC4, ANAPC7, ANGEL1, ANGEL2, ANGPT4,
ANKDD1A, ANKFY1, ANKIB1, ANKMY2, ANKRA2, ANKRD12, ANKRD13A, ANKRD13C, ANKRD13C-DT, ANKRD13D, ANKRD16, ANKRD17, ANKRD18B, ANKRD26, ANKRD28, ANKRD39, ANKRD50, ANKRD52, ANKRD63, ANKRD65, ANKS1B, ANKS6, ANKZF1, ANLN, ANO10,
ANO4, ANO7, ANOS1, ANP32E, ANTKMT, ANTXR1, ANXA11, ANXA2, ANXA4, ANXA7, AOX1, AP1AR, AP1G1, AP1G2, AP1M2, AP2A2, AP2B1, AP3B1, AP3D1, AP3M1, AP3S1, AP4B1, AP4M1, AP5M1, AP5S1,
APBB1, APBB1IP, APBB3, APC, APCDD1, APEH, APEX1, APH1B, APLF, APLP2, APMAP, APOB, APOC1, APOE, APOM, APPBP2, APPL1, APPL2, APRT, APTX, AQP11, ARAF, ARCN1, ARF1, ARF4,
ARFGEF2, ARFGEF3, ARFIP2, ARHGAP11A, ARHGAP12, ARHGAP17, ARHGAP22, ARHGAP4, ARHGAP40, ARHGAP5, ARHGAP8, ARHGDIA, ARHGEF1, ARHGEF10L, ARHGEF16, ARHGEF17, ARHGEF2, ARHGEF28, ARHGEF3, ARID1A, ARID4A, ARID4B, ARIH1, ARIH2, ARL14EP,
ARL2, ARL2-SNX15, ARL2BP, ARL3, ARL5B, ARL6IP1, ARL6IP5, ARL6IP6, ARL8A, ARMC10, ARMC2, ARMC5, ARMC6, ARMC7, ARMC8, ARMCX2, ARMCX3, ARMCX5, ARMCX5-GPRASP2, ARMH1, ARMH4, ARNT2, ARPC1A, ARPC1B, ARPC2,
ARPC3, ARPC4, ARPC4-TTLL3, ARPC5, ARPIN, ARPIN-AP3S2, ARPP19, ARRDC1, ARRDC4, ARSJ, ARSK, ARSL, ART5, ARV1, ASAH2B, ASAP2, ASB1, ASB13, ASB16-AS1, ASB3, ASB7, ASB8, ASCL1, ASF1B, ASGR2,
ASNS, ASPHD2, ASPM, ASPSCR1, ASTE1, ASTL, ASTN1, ASXL2, ATAD1, ATAD2, ATAD2B, ATAD5, ATE1, ATF2, ATF4, ATF7, ATG101, ATG12, ATG13, ATG16L2, ATG2A, ATG3, ATG4C, ATG9A, ATIC,
ATM, ATOSA, ATOSB, ATOX1, ATP10A, ATP11B, ATP1B3, ATP2A3, ATP2B4, ATP5F1B, ATP5MC1, ATP5MC2, ATP5MC3, ATP5ME, ATP5MG, ATP5PB, ATP5PO, ATP6V0A2, ATP6V0A4, ATP6V0B, ATP6V1D, ATP6V1F, ATP6V1G2, ATP8B1, ATP9A,
ATPAF2, ATR, ATRAID, ATRN, ATRNL1, ATXN10, ATXN2L, ATXN3, ATXN7L1, AUH, AUNIP, AUP1, AURKA, AURKB, AUTS2, AVEN, AVL9, AXDND1, AXL, AZGP1P1, AZI2, AZIN1, B2M, B3GALNT1, B3GALNT2,
B3GALT6, B3GNT1, B3GNT4, B4GALT1, B4GALT3, B4GALT4, B4GALT5, B9D1, B9D2, BAALC-AS2, BABAM2, BAD, BAG1, BAG4, BAIAP3, BANF1, BANF2, BANK1, BANP, BAX, BAZ1B, BAZ2B, BBIP1, BBLN, BBS10,
BBS2, BBS4, BBS7, BBS9, BCAM, BCAR3, BCAT2, BCCIP, BCDIN3D, BCKDHB, BCL2L13, BCL7B, BCLAF1, BCO1, BDNF-AS, BEND4, BEND5, BEND6, BHLHE41, BICD2, BIK, BIRC2, BIRC5, BIRC6, BKGD,
BLM, BLOC1S5, BLOC1S5-TXNDC5, BLOC1S6, BLTP2, BMAL2, BMP1, BMP2K, BMPR1B, BMS1, BOK-AS1, BOLA3, BOLA3-DT, BORCS7, BORCS7-ASMT, BORCS8, BORCS8-MEF2B, BPHL, BRAF, BRAT1, BRCA1, BRCA2, BRD8, BRD9, BRF2,
BRIP1, BRIX1, BRK1, BRME1, BRMS1L, BROX, BRPF1, BRPF3, BRWD1, BSDC1, BSN, BSN-DT, BTAF1, BTBD1, BTBD10, BTBD19, BTBD2, BTBD8, BTBD9, BTD, BTF3L4, BTG1, BTN2A1, BTN2A2, BTRC,
BUD13, BUD23, BUD31, BYSL, BZW1, C11orf24, C11ORF48, C11orf58, C11orf68, C11orf71, C11orf86, C11orf91, C14orf119, C15orf32, C15orf40, C15orf61, C16orf46, C16orf82, C17orf100, C17orf58, C18ORF21, C18orf54, C19orf25, C19orf48P, C19orf81,
C1orf174, C1orf198, C1orf210, C1orf216, C1orf53, C1orf56, C1orf87, C1orf94, C1QBP, C1QTNF1, C1RL-AS1, C21orf91, C22orf39, C2CD2L, C2CD3, C2CD4B, C2orf42, C2orf68, C2orf69, C3orf38, C3orf52, C3orf70, C3orf80, C4orf36, C4orf46,
C5orf15, C5orf22, C5orf34, C6orf120, C7orf25, C7orf33, C8orf76, C9orf163, C9orf40, C9orf43, CA7, CAAP1, CAB39L, CABLES1, CABLES2, CABYR, CACFD1, CACNA1A, CACNA1E, CACNA1G, CACNA2D1, CACNA2D2, CACNA2D4, CACNB1, CACNB2,
CACNB4, CACNG6, CACTIN, CACTIN-AS1, CACYBP, CADPS2, CALCRL, CALM3, CALML4, CALU, CAMK2D, CAMK2G, CAMK2N2, CAMK4, CAMKMT, CAMLG, CAMSAP1, CAMSAP2, CAMTA2, CAND1, CAND2, CANX, CAP1, CAPG, CAPN10,
CAPN15, CAPN7, CAPNS1, CAPRIN1, CAPRIN2, CAPS2, CAPZA1, CARD11, CARD8, CARD8-AS1, CARF, CARMIL2, CARMIL3, CARNMT1, CARNS1, CASC2, CASC3, CASD1, CASP2, CASP6, CATSPER2P1, CATSPERG, CATSPERZ, CAV2, CBFA2T2,
CBFB, CBL, CBLB, CBLC, CBLL1, CBLN1, CBLN3, CBR1, CBR4, CBX1, CBX2, CBX3P2, CBX5, CBY1, CC2D1A, CC2D2B, CCDC102A, CCDC107, CCDC110, CCDC12, CCDC122, CCDC124, CCDC134, CCDC14, CCDC142,
CCDC15, CCDC163, CCDC169, CCDC169-SOHLH2, CCDC174, CCDC18, CCDC180, CCDC186, CCDC25, CCDC28A, CCDC28B, CCDC34, CCDC38, CCDC39, CCDC43, CCDC47, CCDC51, CCDC6, CCDC62, CCDC66, CCDC7, CCDC77, CCDC82, CCDC83, CCDC85C,
CCDC86, CCDC88A, CCDC90B, CCDC97, CCL2, CCNA2, CCNB2, CCNC, CCND2, CCND3, CCNF, CCNG2, CCNH, CCNI, CCNT1, CCNT2, CCNYL1, CCR8, CCSER1, CCT2, CCT3, CCT4, CCT6A, CCT6A2P, CCT6B,
CCT8, CD164, CD177, CD2AP, CD2BP2, CD40, CD47, CD52, CD58, CD59, CD74, CD81, CD83, CD8A, CD99P1, CDAN1, CDC123, CDC20, CDC27, CDC34, CDC37L1, CDC42SE1, CDC42SE2, CDC45, CDC5L,
CDC73, CDCA2, CDCA3, CDCA4, CDCA5, CDCA7, CDCA7L, CDCP1, CDCP2, CDH11, CDH2, CDH23, CDH7, CDHR1, CDHR2, CDIN1, CDIPT, CDK1, CDK13, CDK16, CDK17, CDK19, CDK2, CDK3, CDK5R1,
CDK5RAP2, CDK5RAP3, CDK8, CDKAL1, CDKL2, CDKL5, CDKN2A, CDKN2AIP, CDKN2B-AS1, CDPF1, CDS1, CDV3, CDX4, CDYL2, CEBPA, CEBPD, CEBPG, CEBPZ, CELF1, CENATAC, CENPA, CENPBD1P, CENPC, CENPE, CENPH,
CENPK, CENPL, CENPM, CENPN, CENPO, CENPP, CENPS, CENPS-CORT, CENPU, CENPV, CENPW, CEP120, CEP131, CEP135, CEP152, CEP162, CEP170B, CEP192, CEP20, CEP250, CEP41, CEP44, CEP55, CEP57, CEP63,
CEP70, CEP76, CEP78, CEP83, CEP85, CEPT1, CERS1, CERS5, CERS6, CES2, CETN3, CFAP20DC, CFAP263, CFAP300, CFAP36, CFAP418, CFAP90, CFDP1, CFL1P1, CFLAR, CFLAR-AS1, CGGBP1, CGRRF1, CH25H, CHAC1,
CHAC2, CHCHD1, CHCHD3, CHCHD4, CHCHD5, CHEK2, CHGB, CHI3L1, CHIC1, CHIC2, CHMP3, CHMP5, CHN1, CHPF2, CHPT1, CHRAC1, CHRDL1, CHRNA5, CHRNA7, CHRNA9, CHST11, CHST15, CHST2, CHST3, CHST6,
CHST7, CHST9, CHSY3, CHURC1, CHURC1-FNTB, CIAO2B, CIAO3, CIAPIN1, CIB2, CIMAP3, CIP2A, CIPC, CISD2, CIT, CITED4, CIZ1, CKAP2, CKAP2L, CKAP4, CKAP5, CKMT2, CKS2, CLASP1, CLCC1, CLCN2,
CLCN3, CLDN23, CLDN7, CLEC3A, CLEC7A, CLGN, CLHC1, CLIC6, CLINT1, CLIP1, CLIP3, CLK1, CLK2, CLK4, CLMP, CLN3, CLN6, CLNS1A, CLOCK, CLPSL2, CLPX, CLSPN, CLSTN1, CLTC, CLVS2,
CMC2, CMKLR1, CMKLR2, CMPK1, CMSS1, CMTM4, CMTM6, CMTR2, CMYA5, CNKSR3, CNN3, CNNM3, CNNM4, CNOT1, CNOT12, CNOT4, CNOT6L, CNOT7, CNOT8, CNOT9, CNPY4, CNR2, CNTD1, CNTLN, CNTN4,
CNTNAP1, COA1, COA3, COA4, COA5, COA6, COA7, COG1, COG2, COG3, COG6, COL11A1, COL13A1, COL14A1, COL22A1, COL24A1, COL25A1, COL9A3, COLQ, COMMD10, COMMD2, COP1, COPB1, COPB2, COPG1,
COPRS, COPS3, COPS6, COPS7B, COPZ1, COQ10B, COQ3, COQ8A, COQ8B, COQ9, CORO1B, CORO1C, COTL1, COX10, COX11, COX15, COX16, COX17, COX19, COX20, COX5A, COX5B, COX6A1, COX6B1, COX7A1,
COX7A2, COXFA4, CPA6, CPAP, CPEB2, CPEB3, CPEB4, CPLANE2, CPNE1, CPNE2, CPNE7, CPNE8, CPPED1, CPSF3, CPSF4, CPSF4L, CPSF6, CPSF7, CPT2, CPVL, CPXM2, CPZ, CR1, CRAT, CRCP,
CREB3, CREBRF, CREG2, CRELD1, CRELD2, CRIM1, CRIP3, CRIPT, CRISPLD1, CRISPLD2, CRKL, CRLF3, CROT, CRTAC1, CRTC1, CRTC2, CRX, CRY1, CRYBG1, CRYZ, CS, CSAD, CSE1L, CSGALNACT2, CSK,
CSMD2, CSNK1A1L, CSNK1G2, CSNK1G3, CSNK2A1, CSPG4, CSPG5, CST3, CSTF1, CSTF3, CT62, CTBP1, CTC1, CTDP1, CTDSPL2, CTF1, CTH, CTNNA1, CTNNA2, CTNNB1, CTNNBIP1, CTNND2, CTNS, CTPS2, CTR9,
CTSA, CTSB, CTSD, CTSF, CTSL, CTSO, CTXN3, CUEDC2, CUL2, CUL3, CUL4A, CUL9, CUTC, CWC22, CWC25, CWC27, CXCL3, CXCL6, CYB561, CYB561A3, CYB561D2, CYB5A, CYB5B, CYB5D2, CYB5R1,
CYB5R2, CYB5R5, CYBRD1, CYCS, CYFIP1, CYGB, CYP1A1, CYP27A1, CYP2A13, CYP2U1, CYP39A1, CYP4V2, CYP51A1, CYTH3, CZIB, D2HGDH, DACH1, DACH2, DACT1, DAD1, DAG1, DAP3, DAPK1, DAPK2, DARS1,
DARS2, DAZL, DBF4, DBF4B, DBI, DBIL5P, DBNL, DBT, DCAF10, DCAF11, DCAF12, DCAF15, DCAF4, DCAF5, DCAF7, DCAF8, DCAKD, DCBLD1, DCDC1, DCHS1, DCK, DCLRE1A, DCLRE1B, DCLRE1C, DCP1A,
DCP1B, DCP2, DCPH1, DCTN1, DCTN4, DCTN6, DCTPP1, DCUN1D2, DCUN1D5, DDB1, DDB2, DDHD1, DDI2, DDOST, DDX11, DDX12P, DDX20, DDX21, DDX25, DDX27, DDX31, DDX39A, DDX41, DDX46, DDX5,
DDX50, DDX54, DDX55, DDX6, DECR1, DEDD, DEF6, DEK, DENND10, DENND10P1, DENND5B, DEPDC1, DEPDC1B, DERA, DERL2, DESI1, DEUP1, DGCR2, DGCR5, DGKD, DHFR, DHFR2, DHPS, DHRS4, DHRS4L1,
DHRS7B, DHRSX, DHTKD1, DHX15, DHX30, DHX32, DHX34, DHX35, DHX40, DHX8, DHX9, DIDO1, DIMT1, DIP2A, DIP2C, DIPK1A, DIPK1B, DIRAS1, DIS3L2, DISC1, DISP1, DISP3, DIXDC1, DKC1, DKFZP434A062,
DKFZP434J0226, DKK3, DLAT, DLD, DLEU1, DLEU2, DLEU7, DLG1, DLG5, DLL3, DMAC2L, DMC1, DMKN, DMRTA1, DMTF1, DMWD, DMXL2, DNA2, DNAAF1, DNAAF10, DNAAF11, DNAAF19, DNAAF9, DNAH14, DNAI4,
DNAJA1, DNAJA3, DNAJB2, DNAJB9, DNAJC1, DNAJC10, DNAJC11, DNAJC13, DNAJC17, DNAJC18, DNAJC24, DNAJC27, DNAJC27-AS1, DNAJC3, DNAJC30, DNAJC4, DNAJC7, DNAJC9-AS1, DNAL1, DNALI1, DNM1L, DNM3, DNMT1, DNPEP, DNPH1,
DNTTIP2, DOCK2, DOCK5, DOCK7, DOCK8, DOK4, DOK6, DOLK, DONSON, DORIP1, DPCD, DPF2, DPH3, DPH5, DPM2, DPP3, DPPA2, DPY19L2, DPY19L2P4, DPY19L4, DPY30, DPYD, DPYSL3, DPYSL5, DR1,
DRAM1, DRAM2, DRAP1, DRC5, DRC9, DRD1, DRG1, DROSHA, DSC2, DSEL, DSG2, DSN1, DTL, DTNBP1, DTX3, DTX3L, DUOX2, DUOXA2, DUS2, DUS3L, DUS4L, DUSP1, DUSP10, DUSP12, DUSP14,
DUSP18, DUSP26, DUSP29, DUSP6, DUSP7, DUT, DXO, DYDC1, DYDC2, DYM, DYNC1LI1, DYNC1LI2, DYNC2H1, DYNC2I2, DYNLL2, DYNLRB1, DYNLRB2, DYNLT2, DYNLT2B, DYNLT3, DYRK3, DZANK1, DZIP1, DZIP1L, DZIP3,
E2F1, E2F4, E2F5, E2F6, E2F8, EAF1, EAF2, EAPP, EARS2, EBAG9, EBF1, EBP, EBPL, ECE2, ECH1, ECI1, ECSCR, ECT2L, EDA, EDEM2, EDN1, EDN3, EDNRA, EDRF1, EED,
EEF1AKMT1, EEF1AKMT2, EEF1AKMT3, EEF1B2, EEF1D, EEF1G, EEIG1, EFCAB10, EFCAB13, EFCAB14, EFCAB6, EFCAB7, EFEMP2, EFHB, EFHC1, EFNA1, EFNA2, EFNA4, EFR3A, EFS, EFTUD2, EGF, EGFEM1P, EGFL6, EGLN2,
EGLN3, EGR3, EHBP1, EHD1, EI24, EID1, EID2, EID3, EIF1, EIF1AD, EIF2A, EIF2B3, EIF2B4, EIF2B5, EIF2D, EIF3B, EIF3D, EIF3E, EIF3H, EIF3I, EIF3J, EIF3K, EIF3M, EIF4A1, EIF4B,
EIF4EBP2, EIF4EBP3, EIF4G1, EIF4G2, EIF4H, EIF5, EIF5A2, EIF6, ELAC1, ELK3, ELL2, ELMO2, ELMOD2, ELN, ELOB, ELOC, ELOF1, ELOVL4, ELOVL7, ELP1, ELP2, ELP3, ELP4, ELP5, EMB,
EMBP1, EMC3, EMC4, EMC6, EME1, EMILIN1, EMILIN2, EML4, EML5, EMX2OS, ENAH, ENDOD1, ENHO, ENO2, ENO4, ENPP5, ENTPD3, ENTPD3-AS1, ENTR1, ENY2, EPB41L4A-AS1, EPB41L5, EPC1, EPCAM, EPCIP-AS1,
EPHA6, EPHX3, EPHX4, EPM2A, EPM2AIP1, EPO, EPS8, EPSTI1, ERAL1, ERC1, ERCC1, ERCC3, ERCC6, ERCC6L, ERCC6L2, ERCC8, ERG, ERGIC1, ERGIC3, ERH, ERI2, ERICH1, ERICH5, ERICH6, ERICH6B,
ERLEC1, ERLIN1, ERMARD, ERMP1, ERN1, ERO1A, ERP29, ERRFI1, ERVFRD-1, ERVMER34-1, ESCO1, ESF1, ESR2, ESRP1, ESRRA, ESRRG, ESYT1, ESYT2, ETF1, ETFDH, ETNPPL, ETS2, ETV6, EVC2, EVI5,
EWSR1, EXD1, EXD2, EXD3, EXO1, EXO5, EXOC4, EXOC5, EXOC8, EXOSC1, EXOSC10, EXOSC2, EXOSC4, EXOSC8, EXTL1, EXTL2, EXTL3, EYA2, EZH2, F3, FAAH2, FAAP100, FABP3, FABP7, FADS2,
FADS3, FADS6, FAH, FAHD1, FAM107A, FAM110A, FAM110C, FAM110D, FAM111B, FAM114A1, FAM114A2, FAM120B, FAM120C, FAM131A, FAM135A, FAM13B, FAM151B, FAM162A, FAM162B, FAM167A, FAM168A, FAM168B, FAM171B, FAM181B, FAM184B,
FAM193B, FAM201A, FAM216A, FAM218A, FAM222B, FAM234A, FAM234B, FAM241B, FAM3B, FAM47E, FAM47E-STBD1, FAM50B, FAM76A, FAM76B, FAM78B, FAM86C2P, FAM86HP, FANCG, FANCI, FARP1, FARS2, FARSA, FARSB, FAS-AS1, FASN,
FASTKD1, FASTKD2, FASTKD4, FAT4, FAU, FAXC, FBF1, FBL, FBLIM1, FBLL1, FBLN2, FBN2, FBP1, FBXL13, FBXL18, FBXL19, FBXL19-AS1, FBXL20, FBXL3, FBXL4, FBXL5, FBXO11, FBXO17, FBXO27, FBXO30,
FBXO31, FBXO33, FBXO34, FBXO36, FBXO40, FBXO42, FBXO46, FBXO47, FBXO48, FBXO7, FBXW2, FBXW4, FBXW8, FCHO2, FCSK, FDPS, FDX2, FDXACB1, FDXR, FECH, FEN1, FER1L5, FERMT2, FERRY3, FETUB,
FFAR4, FGD3, FGD6, FGF11, FGF14-IT1, FGF18, FGFR1OP2, FGFR4, FHIP1A, FHIP1B, FHIT, FHOD1, FIGNL1, FIP1L1, FIS1, FIZ1, FJX1, FKBP10, FKBP11, FKBP15, FKBP3, FKBP4, FKBP8, FKBPL, FKRP,
FKTN, FLAD1, FLCN, FLII, FLJ22184, FLJ30679, FLJ33534, FLJ37035, FLJ39080, FLT3, FLT4, FLVCR2, FLYWCH2, FMC1, FMNL3, FMO2, FMR1, FN3K, FNBP1L, FNBP4, FNDC11, FNDC4, FNIP1, FNIP2, FNTA,
FOXA3, FOXB2, FOXF2, FOXI2, FOXJ3, FOXK2, FOXN3, FOXO3, FOXP1, FOXRED1, FOXRED2, FPGS, FPGT, FPGT-TNNI3K, FRA10AC1, FREM2, FREM3, FRG1, FRMD5, FRMD6-AS1, FRMPD1, FRMPD4, FRRS1L, FRYL, FSAF1,
FSD1L, FSIP1, FSIP2, FTO, FUBP3, FUCA1, FUOM, FUT2, FXR1, FXR2, FYRD1, FZD1, FZD10, FZD4, FZD9, G2E3, G3BP1, G3BP2, GAA, GAB1, GABARAPL1, GABARAPL2, GABPA, GABPB1, GABPB1-IT1,
GABRA5, GABRB1, GABRG2, GABRP, GADD45A, GADD45G, GAL, GALK1, GALNS, GALNT11, GALNT6, GALR1, GAMT, GANAB, GANC, GAREM1, GARRE1, GART, GAS1, GAS2L1, GAS2L3, GAS5, GATA3, GATAD2B, GATC,
GATD1, GATD3, GBA1LP, GCC2, GCFC2, GCH1, GCLM, GCSH, GDAP1L1, GDAP2, GDF1, GDF7, GDI2, GDPD2, GDPD5, GEM, GEMIN4, GEMIN8P4, GET4, GFOD2, GFRA2, GFUS, GGACT, GGCT, GGCX,
GGH, GGPS1, GH1, GH2, GHDC, GHITM, GHR, GID4, GIN1, GINS1, GINS2, GINS3, GINS4, GIP, GIPR, GJA5, GJB7, GJD3, GK5, GKAP1, GLB1, GLG1, GLI2, GLMN, GLO1,
GLP1R, GLRB, GLRX5, GLS2, GLT1D1, GLT8D1, GLTP, GM2A, GMCL1, GMDS, GMEB1, GMEB2, GMFB, GMNN, GMPR2, GMPS, GNAI3, GNAQ, GNAZ, GNB1L, GNG5, GNG8, GNGT2, GNL3, GNL3L,
GNPAT, GNPDA1, GNPNAT1, GNRH2, GNRHR2, GOLGA1, GOLGA2, GOLGA5, GOLGA7, GOLIM4, GOLM2, GOLT1A, GOPC, GORAB, GOSR1, GOSR2, GOT1, GPAM, GPATCH1, GPATCH2, GPATCH3, GPATCH4, GPATCH8, GPBP1, GPC1,
GPC2, GPC4, GPC6, GPD1L, GPN3, GPR137B, GPR153, GPR161, GPR27, GPR37, GPR55, GPR63, GPR87, GPRIN3, GPSM1, GPSM2, GPX1, GPX8, GRAMD1A, GRAMD2A, GRB10, GRB14, GREM1, GRHL3, GRHPR,
GRIK1, GRIPAP1, GRK6, GRM8, GRPEL1, GRPEL2, GRWD1, GSR, GSTK1, GSTM4, GSTO1, GSTT1, GTF2A1, GTF2B, GTF2E1, GTF2E2, GTF2H1, GTF2H5, GTF2IRD1, GTF3C1, GTF3C4, GTF3C5, GTF3C6, GTPBP2, GTPBP4,
GTPBP8, GTSE1, GTSE1-DT, GUCD1, GUF1, GUK1, GUSB, GXYLT1, GYG1, GYPC, H1-0, H1-4, H2AC11, H2AC20, H2AJ, H2AZ1, H2AZ2, H2BC11, H2BC12, H2BC21, H3-3A, H3C7, H3P6, HAAO, HACD1,
HACD2, HACD3, HACL1, HADH, HADHA, HADHB, HAGH, HAGHL, HAPLN3, HAPLN4, HAPSTR1, HARBI1, HARS1, HARS2, HAS2, HASPIN, HAT1, HAUS2, HAUS4, HAUS6, HAUS8, HAX1, HBP1, HCFC1, HCK,
HDAC1, HDAC10, HDAC6, HDGFL3, HDHD2, HDHD5-AS1, HDLBP, HEATR1, HEATR3, HEBP2, HECTD2, HECTD3, HECTD4, HELB, HELQ, HELT, HEMK2, HENMT1, HERC1, HERC6, HERPUD1, HES2, HEXB, HEYL, HGFAC,
HGSNAT, HHIPL1, HIF1A, HIGD2A, HIGD2B, HIKESHI, HILPDA, HINFP, HIP1, HIP1R, HIPK2, HIPK3, HIRA, HIRIP3, HJURP, HLA-E, HLA-H, HLA-L, HLTF, HMBOX1, HMBS, HMCES, HMGA2, HMGB1, HMGB2,
HMGCL, HMGCR, HMGCS1, HMGN1, HMGXB3, HMGXB4, HMX2, HNF1B, HNMT, HNRNPA0, HNRNPA1, HNRNPA3, HNRNPAB, HNRNPC, HNRNPD, HNRNPDL, HNRNPF, HNRNPH1, HNRNPK, HNRNPR, HNRNPU, HNRNPUL2, HNRNPUL2-BSCL2, HOMER3, HOMEZ,
HOOK1, HOOK3, HPD, HPF1, HPS5, HPSE, HRC, HRK, HS1BP3, HS2ST1, HS3ST3A1, HS6ST3, HSCB, HSD17B11, HSD17B14, HSD3B7, HSDL1, HSDL2, HSP90AA1, HSPA12B, HSPA4L, HSPA5, HSPB6, HSPB9, HSPD1,
HSPE1, HSPE1-MOB4, HSPH1, HTR1E, HTR2C, HTR3A, HUS1, HYCC1, HYCC2, HYI, HYOU1, IARS2, ICAM1, ICAM3, ICAM4, ICAM5, ICE2, IDE, IDH3G, IDI1, IDS, IER3, IFI30, IFI35, IFIH1,
IFIT1, IFIT3, IFNAR1, IFNGR1, IFNLR1, IFT22, IFT25, IFT70A, IFT70B, IFT88, IGF1R, IGF2BP1, IGF2BP2, IGFBP1, IGFBP3, IGFBP6, IGSF3, IKBIP, IKBKB, IKZF4, IL15, IL17RA, IL23A, IL4I1, IL4R,
IL6ST, ILK, ILKAP, IMMP1L, IMPACT, IMPDH2, INCENP, INF2, ING5, INO80, INO80E, INPP1, INPP4A, INPP5B, INSIG1, INSIG2, INSR, INTS10, INTS13, INTS14, INTS15, INTS2, INTS3, INTS7, INTS9,
IP6K2, IPMK, IPO13, IPO8, IQCB1, IQGAP2, IRAK1, IRAK3, IREB2, IRF1, IRF2, IRF2BP1, IRF6, IRGQ, IRX6, ISG20L2, ISLR2, ISM2, ISOC1, ITFG1, ITFG2, ITGA2, ITGB1, ITGB1BP1, ITGB2,
ITGB3, ITGB3BP, ITGB4, ITGB8, ITIH4, ITIH5, ITLN2, ITPA, ITPKC, ITPR1, ITPR2, ITPRIPL1, ITPRIPL2, IVD, IVNS1ABP, IWS1, JAGN1, JAK1, JAK2, JAK3, JAKMIP2, JKAMP, JMJD4, JMJD6, JMJD8,
JPH2, JPH4, JRK, JRKL, JUN, JUNB, KANK1, KANK2, KAT2B, KAT5, KAT7, KATNAL1, KATNAL2, KATNB1, KATNIP, KBTBD2, KBTBD3, KBTBD7, KCMF1, KCNB2, KCNE3, KCNIP1, KCNIP4, KCNJ11, KCNJ12,
KCNJ4, KCNJ5, KCNK10, KCNK12, KCNK13, KCNMA1, KCNMB1, KCNN2, KCNQ2, KCNS3, KCTD10, KCTD12, KCTD13, KCTD15, KCTD17, KCTD18, KCTD20, KCTD3, KCTD6, KDF1, KDM5A, KDM7A, KDR, KDSR, KGD4,
KHDC4, KHDRBS2, KHK, KIAA0319L, KIAA0586, KIAA0753, KIAA1328, KIAA1549, KICS2, KIDINS220, KIF12, KIF13B, KIF18B, KIF1A, KIF1B, KIF20A, KIF21A, KIF22, KIF27, KIF2A, KIF2C, KIF3A, KIF5A, KIF5B, KIF9,
KLC1, KLC4, KLF10, KLF11, KLF13, KLF3, KLF6, KLF8, KLHDC1, KLHDC2, KLHDC3, KLHDC8A, KLHL12, KLHL18, KLHL2, KLHL21, KLHL23, KLHL25, KLHL27, KLHL31, KLHL41, KLHL5, KLHL8, KLK13, KLK6,
KMT2E, KMT5A, KNOP1, KNSTRN, KPNB1, KPTN, KRABD4, KRABD5, KRAS, KRIT1, KRT18P55, KRT222, KRTCAP3, KSR2, KTN1, KTN1-AS1, KYAT3, L2HGDH, L3HYPDH, L3MBTL2, L3MBTL4, LACTB, LACTB2, LAD1, LAMA2,
LAMA4, LAMA5, LAMB2, LAMC1, LAMTOR3, LAMTOR4, LAMTOR5, LANCL2, LAP3, LARP1, LARP6, LARS1, LATS1, LBX1, LCA5, LCA5L, LCLAT1, LCMT2, LCN10, LDHA, LDHB, LDLRAD3, LDOC1, LENG1, LENG8,
LEO1, LEPR, LEPROT, LEPROTL1, LETM2, LETMD1, LGALS8-AS1, LGALSL, LGI2, LGR4, LHFPL1, LHX8, LIAS, LIAT1, LIG1, LIG3, LIG4, LIMD1, LIMD2, LIMK2, LIN7C, LIN9, LINC00235, LINC00261, LINC00310,
LINC00339, LINC00467, LINC00471, LINC00526, LINC00574, LINC00612, LINC01011, LINC01465, LINC01547, LINC02913, LINC03103, LINS1, LIPA, LIPT1, LKAAEAR1, LLPH, LMAN1, LMBR1, LMF2, LMO3, LMTK1, LMTK3, LNPEP, LOC100128164, LOC100128176,
LOC100129361, LOC100129518, LOC100129620, LOC100130298, LOC100130451, LOC100130691, LOC100131347, LOC100131496, LOC100131564, LOC100131691, LOC100133315, LOC100268168, LOC100270746, LOC100272217, LOC100287015, LOC100287042, LOC100288181, LOC100288842, LOC100288846, LOC100288974, LOC100289495, LOC100289511, LOC100499484, LOC100499489, LOC100505666,
LOC100505715, LOC100506368, LOC100507194, LOC100507373, LOC100507462, LOC100630918, LOC113230, LOC143666, LOC145783, LOC148709, LOC150776, LOC155060, LOC256880, LOC257396, LOC283335, LOC283922, LOC285074, LOC286189, LOC339529, LOC339874, LOC344967, LOC374443, LOC389247, LOC389705, LOC391322,
LOC400548, LOC440461, LOC440600, LOC440700, LOC554223, LOC642852, LOC643339, LOC643542, LOC643770, LOC644656, LOC644838, LOC646626, LOC646762, LOC652276, LOC728752, LOC730101, LOC81691, LOC93622, LOH12CR2, LONP1, LONRF1, LOX, LOXHD1, LPAR1, LPAR2,
LPAR3, LPCAT3, LPCAT4, LPGAT1, LPIN1, LPP, LPP-AS2, LPXN, LRATD1, LRBA, LRIF1, LRIG3, LRP10, LRP12, LRR1, LRRC1, LRRC23, LRRC27, LRRC32, LRRC34, LRRC40, LRRC47, LRRC49, LRRC52, LRRC55,
LRRC56, LRRC57, LRRC58, LRRC59, LRRC75B, LRRC8E, LRRCC1, LRRFIP1, LRRFIP2, LRRIQ3, LRRN2, LRRTM4, LRTOMT, LRWD1, LSAMP, LSM1, LSM14A, LSM3, LSM4, LSM7, LSR, LSS, LTAP1, LTV1, LUZP2,
LY6K, LYAR, LYN, LYPD6, LYRM2, LYRM4, LYSET, LYSMD1, LYSMD3, LZTR1, M6PR, MAB21L1, MAB21L2, MACF1, MACIR, MAD2L1, MAD2L1BP, MADD, MAF, MAFG, MAFG-AS1, MAGI2, MAIP1, MAN2C1, MANBAL,
MANEA, MANEAL, MANF, MANSC1, MAP1A, MAP1S, MAP2K5, MAP2K7, MAP3K10, MAP3K11, MAP3K20, MAP3K21, MAP3K4, MAP3K7, MAP4, MAP6D1, MAPK1, MAPK14, MAPK1IP1L, MAPK4, MAPK8IP3, MAPKAP1, MAPKBP1, MAPRE1, MAPRE2,
MAPT, MARCHF10, MARCHF3, MARCHF5, MARCHF7, MARCKS, MARK1, MARS1, MAST1, MAST2, MASTL, MAT1A, MAT2A, MATN2, MATN3, MAVS, MB21D2, MBD1, MBD3, MBD5, MBNL1, MBOAT7, MBTD1, MC1R, MCC,
MCCC2, MCEE, MCF2L, MCFD2, MCL1, MCM3, MCM4, MCM8, MCMBP, MCOLN2, MCOLN3, MCPH1, MCRIP1, MCRIP2, MCRS1, MCTP1, MCUR1, MDFI, MDGA2, MDH1, MDH1B, MDM4, ME1, ME2, MEAF6,
MED10, MED12, MED13, MED14, MED15, MED16, MED17, MED21, MED25, MED26, MED29, MED30, MED31, MED7, MED8, MED9, MEF2D, MELK, MELTF-AS1, MEMO1, MESD, MEST, MET, METAP2, METTL1,
METTL13, METTL16, METTL18, METTL22, METTL23, METTL2B, METTL4, METTL6, METTL9, MEX3B, MFAP3, MGAT2, MGAT5B, MGST3, MIA3, MIB2, MICOS10, MICOS10-NBL1, MICU3, MIER1, MIER2, MIER3, MIF4GD, MINDY2, MINDY3,
MIOS, MIPEP, MIPOL1, MIR1203, MIR124-1, MIR124-3, MIR1292, MIR135B, MIR146A, MIR150, MIR1538, MIR1539, MIR184, MIR1908, MIR1914, MIR192, MIR194-2, MIR196B, MIR2110, MIR23B, MIR27B, MIR29A, MIR3124, MIR3154, MIR3155B,
MIR3178, MIR3184, MIR320A, MIR320B2, MIR346, MIR34B, MIR3621, MIR3656, MIR3917, MIR3939, MIR423, MIR425, MIR4251, MIR4309, MIR4323, MIR4429, MIR4453, MIR4453HG, MIR4460, MIR4469, MIR4497, MIR4515, MIR4521, MIR4522, MIR4523,
MIR4530, MIR4651, MIR4665, MIR4669, MIR4692, MIR4707, MIR4714, MIR4727, MIR4733, MIR4741, MIR4757, MIR4785, MIR4787, MIR484, MIR570, MIR574, MIR600HG, MIR611, MIR614, MIR632, MIR762, MIR9-1, MIR933, MIRLET7I, MIS18A,
MIS18BP1, MISO1, MITD1, MKI67, MKKS, MKRN2, MLH1, MLKL, MLLT11, MLLT3, MLPH, MLX, MLXIP, MMAB, MMACHC, MMADHC, MMD, MME, MMEL1, MMP16, MMP19, MMP2, MMP24, MMP25, MMS19,
MMS22L, MND1, MOAP1, MOB3A, MOB4, MOBP, MOCOS, MOCS2, MOGAT1, MON1A, MON1B, MON2, MORN5, MOSPD1, MOV10, MOXD1, MPC2, MPDU1, MPHOSPH10, MPHOSPH6, MPI, MPLKIP, MPP1, MPP3, MPPED2
